Organism: Homo sapiens
Source: BloodGen3 blood transcription modules
Method: co-expression across 16 blood transcriptome conditions

Genes (58):
- ACAT2 (acetyl-CoA acetyltransferase 2)
- ALG5 (ALG5 dolichyl-phosphate beta-glucosyltransferase)
- HNRNPD (heterogeneous nuclear ribonucleoprotein D)
- MRPS21 (mitochondrial ribosomal protein S21)
- ALG8 (ALG8 alpha-1,3-glucosyltransferase)
- YWHAQ (tyrosine 3-monooxygenase/tryptophan 5-monooxygenase activation protein theta)
- RANBP1 (RAN binding protein 1)
- ATP5F1C (ATP synthase F1 subunit gamma)
- RTRAF (RNA transcription, translation and transport factor)
- ATP5F1A (ATP synthase F1 subunit alpha)
- LYAR (Ly1 antibody reactive)
- CCT7 (chaperonin containing TCP1 subunit 7)
- COX5A (cytochrome c oxidase subunit 5A)
- NDUFA12 (NADH:ubiquinone oxidoreductase subunit A12)
- LOC134997
- COMMD1 (copper metabolism domain containing 1)
- DDX39A (DExD-box helicase 39A)
- MRPL39 (mitochondrial ribosomal protein L39)
- GGCT (gamma-glutamylcyclotransferase)
- PRIM1 (DNA primase subunit 1)
- ARPC5L (actin related protein 2/3 complex subunit 5 like)
- NOP56 (NOP56 ribonucleoprotein)
- RPA3 (replication protein A3)
- DNAJB9 (DnaJ heat shock protein family (Hsp40) member B9)
- SSB (small RNA binding exonuclease protection factor La)
- LOC652595
- DCTPP1 (dCTP pyrophosphatase 1)
- CCDC167 (coiled-coil domain containing 167)
- SNRNP25 (small nuclear ribonucleoprotein U11/U12 subunit 25)
- NHP2 (NHP2 ribonucleoprotein)
- SEM1 (SEM1 26S proteasome subunit)
- PSMD14 (proteasome 26S subunit, non-ATPase 14)
- UCHL3 (ubiquitin C-terminal hydrolase L3)
- CYCSP55 (CYCS pseudogene 55)
- LOC653505
- GAR1 (GAR1 ribonucleoprotein)
- BOLA2 (bolA family member 2)
- NDUFAB1 (NADH:ubiquinone oxidoreductase subunit AB1)
- CCDC34 (coiled-coil domain containing 34)
- MRPL58 (mitochondrial ribosomal protein L58)
- PPA1 (inorganic pyrophosphatase 1)
- HNRNPA2B1 (heterogeneous nuclear ribonucleoprotein A2/B1)
- BOLA3 (bolA family member 3)
- SYNCRIP (synaptotagmin binding cytoplasmic RNA interacting protein)
- CKS1B (CDC28 protein kinase regulatory subunit 1B)
- ELOC (elongin C)
- CUL1 (cullin 1)
- MRPS28 (mitochondrial ribosomal protein S28)
- UTP11 (UTP11 small subunit processome component)
- HSPE1 (heat shock protein family E (Hsp10) member 1)
- RPL26L1 (ribosomal protein L26 like 1)
- PGRMC2 (progesterone receptor membrane component 2)
- MIF (macrophage migration inhibitory factor)
- HNRNPAB (heterogeneous nuclear ribonucleoprotein A/B)
- MTX2 (metaxin 2)
- PSMA3 (proteasome 20S subunit alpha 3)
- GLRX3 (glutaredoxin 3)
- LOC341457

Module: M13.13 Gene transcription
Module aggregate: A2
